# swine influenza

Organism: Homo sapiens
Source: Harmonizome dataset DISEASES Text-mining Gene-Disease Association Evidence Scores
Set type: disease
Association: gene-disease associations from automated text-mining of biomedical literature
Measurement: association by text-mining

An influenza that results_in infection located_in respiratory tract of pigs and humans, has_material_basis_in Influenza C virus, or has_material_basis_in Influenza A virus subtypes (H1N1, H1N2, H3N1, H3N2, and H2N3), which are transmitted_by direct contact with infected pigs. The infection in humans has_symptom fever, has_symptom lethargy, has_symptom lack of appetite, has_symptom coughing, has_symptom runny nose, has_symptom sore throat, has_symptom nausea, has_symptom vomiting, and has_symptom diarrhea. (Human Disease Ontology, DOID_0050211)

Genes (41):
LGALS7, NMI, IFI35, RNASEH1, HAS1, APOL2, SIVA1, HP, HPR, PTBP2, ATOX1, ACAP3, MCM8, SOD1, TREH, PTBP1, CD79A, TIPARP, CLEC4C, DHX9, OR10R2, GET4, GP2, POLI, WARS1,
ALDH1A1, NAV2, CDIPT, HSPB1, ACKR5, HNRNPC, PTMS, SFTPD, PI3, GP5, IFNA17, APCS, MDK, CD1C, CRP, TLR3
